Organism: Homo sapiens
Source: Enrichr library DisGeNET
Set type: genes associated with a disease
Resource: https://www.disgenet.org

Genes (32):
AP3B1, BRAF, BRCA1, BRCA2, CDK4, CDKN2A, CRYBG1, CSF3, CTLA4, G6PC3, HERC2, HPS1, HPS4, KIT, LYST, MC1R, MGMT, MITF, NRAS, OCA2, PIK3CA, PMEL, POT1, PTEN, RAB38,
SLC24A4, SLC24A5, SLC45A2, TFF1, TH, TYR, TYRP1

Gene set: Albinism, Oculocutaneous
